apical part of cell
Homo sapiens, miEAA, miRPathDB GO Cellular component mature

microRNAs (6):
- hsa-miR-1-3p
- hsa-miR-130a-3p
- hsa-miR-199a-5p
- hsa-miR-301b-3p
- hsa-miR-335-5p
- hsa-miR-451a
